HRASLS5
Homo sapiens, miEAA, miRTarBase mature

microRNAs (8):
hsa-miR-539-5p, hsa-miR-4311, hsa-miR-8485, hsa-miR-128-3p, hsa-miR-580-3p, hsa-miR-603, hsa-miR-663b, hsa-miR-216b-3p
